GO term: neuronal cell body membrane
Species: Sus scrofa
Database: Gene Ontology annotations
Description: The plasma membrane of a neuron cell body - excludes the plasma membrane of cell projections such as axons and dendrites.
Identifier: GO:0032809
Synonyms: neuron cell body membrane; neuronal cell soma membrane
Parent terms: is a cell body membrane; part of neuronal cell body
Aspect: cellular component
Evidence codes: IBA biological aspect of ancestor; IEA electronic annotation; ISS sequence or structural similarity

Genes annotated directly (6):
- AMIGO1 (adhesion molecule with Ig like domain 1): is active in, IBA | located in, IEA
- CD22 (CD22 molecule): located in, IEA
- DAB2IP (DAB2 interacting protein): located in, IEA
- FLRT1 (fibronectin leucine rich transmembrane protein 1): located in, IEA
- KCNB1 (potassium voltage-gated channel subfamily B member 1): is active in, IBA | located in, IEA; ISS
- KCNC1 (potassium voltage-gated channel subfamily C member 1): is active in, IBA | located in, IEA

Genes annotated directly: is active in, IBA (4):
- KCNC2 (potassium voltage-gated channel subfamily C member 2)
- KCNC3 (potassium voltage-gated channel subfamily C member 3)
- SLC6A2 (solute carrier family 6 member 2)
- KCNC4 (potassium voltage-gated channel subfamily C member 4)
